Gene set: PMC6087706 F2
Species: Homo sapiens
Database: Enrichr library PFOCR Pathways 2023
Study: PMC6087706
Set type: genes read from a pathway figure of a published paper
Resource: https://pfocr.wikipathways.org/

Genes (14):
LATS2, LIMD1, TEAD2, MOB1B, TEAD1, LATS1, TEAD4, TAFAZZIN, CDH1, SAV1, TEAD3, MST1, MOB1A, SRC
